microRNA set: alpha-2C adrenergic receptor binding (GO:0031696)
Species: Homo sapiens
Database: miEAA, GO Annotations indirect mature

microRNAs (3):
- hsa-miR-484
- hsa-miR-335-5p
- hsa-miR-26b-5p
